indinavir
Homo sapiens, DSigDB

Evidence: ChEMBL activity

Targets (5):
- CYP2C9 (cytochrome P450 family 2 subfamily C member 9)
- CYP1A2 (cytochrome P450 family 1 subfamily A member 2)
- CYP2D6 (cytochrome P450 family 2 subfamily D member 6 (gene/pseudogene))
- CYP2C19 (cytochrome P450 family 2 subfamily C member 19)
- CYP3A4 (cytochrome P450 family 3 subfamily A member 4)
